Disease: osteogenesis imperfecta type 21
Species: Saccharomyces cerevisiae S288C
Database: Alliance of Genome Resources disease annotations
Description: An osteogenesis imperfecta characterized by multiple fractures that often occur after minor trauma, disproportionate short stature, and scoliosis that has material basis in homozygous or compound heterozygous mutation in KDELR2 on chromosome 7p22.1.
Identifier: DOID:0112201
Synonyms: OI21; osteogenesis imperfecta type XXI
Parent terms: is a autosomal recessive disease; is a osteogenesis imperfecta
Evidence codes: IEA electronic annotation

Associated genes (1):
- ERD2 (Erd2p): implicated via orthology, IEA based on KDELR2 (Hsa)
